# sensitive to calcium ion starvation

Organism: Schizosaccharomyces pombe
Source: PomBase single-locus phenotype annotations

A cell phenotype observed in the vegetative growth phase of the life cycle in which cells show increased sensitivity to calcium ion starvation.

Genes whose perturbation gives this phenotype (3):
- pmr1 (P-type calcium transport ATPase Pmr1): pmr1delta (deletion, cell growth assay) PMID:15470240; cps5-138 (partial_amino_acid_deletion, Not assayed or wild type, cell growth assay) PMID:15470240
- yam8 (plasma membrane stretch-activated calcium ion channel Yam8): yam8delta (deletion, cell growth assay) PMID:11016847
- cta3 (P-type calcium transport ATPase Cta3): cta3delta (deletion, cell growth assay) PMID:1323458

Identifier: FYPO:0001201
Synonyms: decreased growth during cellular response to calcium ion starvation; decreased vegetative cell population growth during cellular response to calcium ion starvation; hypersensitive to calcium ion starvation; sensitive to calcium ion depletion; sensitive to calcium ion deprivation; sensitive to calcium ion starvation during vegetative growth
Parent terms: is a sensitive to stress during vegetative growth
